Relations of Homo sapiens SH2B2 in MSigDB transcription factor motif sets, through Pathway Commons

SH2B2 has its expression controlled by CEBPA; ESRRA; NHLH1; SOX9.